Gene set: GOMF_KINASE_ACTIVITY
Species: Mus musculus
Database: MSigDB 2026.2.Mm, GO molecular function
Description: kinase activity
Exact source: GO:0016301

Members (717):
Dgkz, Mast3, Map4k1, Nme7, Nmrk2, Cdc7, Mknk1, Ppp1r9b, Ikbkb, Aldh18a1, Dgkq, Uck2, Fgfr1, Rps6ka6, Nrp1, Riok1, Mst1r, Btk, Mup3, Csnk1d, Ckb, Riok3, Gne, Sik3, Epha1,
Irak4, Hk2, Gk2, Pck2, Dipk1c, Camk1, Prkd1, Flt1, Dclk2, Map3k3, Rps6ka5, Lrrk1, Cilk1, Map2k4, Tssk3, Prkag3, Prkcq, Cdk7, Khk, Pgk1, Plk4, Epha5, Clk2, Gucy2g, Pank1,
Grk1, Yes1, Pik3cg, Acvr1, Dyrk2, Prkdc, Arhgap33os, Nek10, Epha2, Stk32b, Dapk2, Pdgfra, Nme2, Mapk7, Prkcz, Pim3, Pik3cd, Slk, Itpkc, Cmpk2, Bmx, Etnk2, Egfr, Fggy, Ak6,
Tyro3, 4921509C19Rik, Tssk1, Prkaca, Ipmk, Mos, Map3k7, Prkca, Fyn, Pank2, Nuak2, Camkk1, Stk16, Igf1r, Ntrk2, Avp, Alpk2, Pdgfrl, Fgr, Epha7, Dolk, Pim2, Phkg2, Fn3k, Trio,
Tek, Alpk1, Gm17949, Ak8, Dguok, Nol9, Styk1, Dclk1, Vrk2, Atr, Tssk2, Mknk2, Epha6, Alpk3, Sbk3, Rfk, Wee1, Pim1, Epha10, Ip6k3, Pi4k2b, Nek6, Ckmt1, Gm7168, Map2k7,
Tssk5, Pfkfb4, Ak3, Top1, Ephb6, Csnk2a1, Sbk1, Nadk, Aatk, Mast4, Prkce, Prkcg, Mapkap1, Stk10, Mapk9, Stk36, Ror1, Clk1, Csnk2b, Ulk1, Ros1, Cdkl3, Pik3r4, Riok2, Camk1d,
Cdk11b, Ret, Tesk2, Cask, Erbb2, Insr, Stradb, Pik3ca, Ptk2, Pgm2l1, Fastk, Pi4ka, Cdkl5, Acvr2a, Stk40, Jak3, Frk, Cdk16, Ttn, Gucy2e, Prkaa1, Acvr1b, Mastl, Tkfc, Stk11,
Rps6ka4, Bub1b, Trpm7, Brsk1, Pip5k1a, Flt3, Ripk3, Eif2ak1, Pdk3, Ccl5, Prag1, Fjx1, Eif2ak3, Mak, Lmtk3, Nek1, Ciita, Mapk14, Stk35, Hykk, Sik1, Clk3, Cdk18, Ccl11, Uck1,
Dgki, Papss2, Nek7, Tec, Gucy2f, Nagk, Gm6176, Mark3, Pask, Grk5, Map3k4, Nrg2, Pip4k2b, Nmrk1, Camk2g, Sephs1, Mup4, Fgfr3, Itk, Rps6ka2, Tesk1, Cpne3, Myo3a, Rock2, Cdc42bpg,
Nuak1, Fgfr2, Nrbp2, Ttbk2, Epha8, Map3k6, Pik3r6, Bckdk, Dapk1, Brsk2, Dbf4, Prkaa2, Prkd2, Snrk, Ccnd3, Mok, Acad12, Pik3c2b, Wnk2, Cdk9, Plk3, Dcaf1, Tssk4, Dgkg, Srpk3,
Pnck, Mark4, Ip6k1, Chek1, Stk32a, Pak3, Map3k19, Stk3, Hk1, Ripk1, Mink1, Nlk, Pskh1, Insrr, Cdk6, Map4k3, Grk4, Ccnk, Gm7358, Ak4, Map4k5, Wnk4, Ptk2b, Sphk1, Acvrl1,
Gm7356, Bmpr2, Ttk, Akt3, Amhr2, Fgfrl1, Guk1, Nrp2, Pak5, Nt5c2, Gm4922, Htatip2, Obscn, Prkacb, Dyrk1b, Rskr, Sostdc1, Map4k4, Ripk2, Mapk12, Pfkp, Shpk, Dyrk3, Ltk, Bmp2k,
Lyn, Zap70, Rps6kb2, Gk5, Itpka, Mertk, Rptor, Adpgk, Fcsk, Wnk3, Bmpr1b, Mlst8, Ptk6, Ppip5k1, Gucy2c, Ern2, Sephs2, Stk33, Pikfyve, Chuk, Ppip5k2, Ddr1, Grk6, Mast2, Mapkapk3,
Atm, Epha3, Nme3, Coq8b, Csnk2a2, Prkab2, Ulk3, Gm5890, Cdk8, Hipk2, Mapk1, Akt1, Adk, Map3k11, Cdkl4, Jak1, Gykl1, Npr1, Clp1, Rps6ka1, Camkv, Trim28, Elp1, Stk24, Ksr1,
Pdk4, Pip5k1b, Hck, Chka, Csf1r, Stk31, Flt4, Tyk2, Mapk6, Brd4, Ephb2, Rps6kb1, Cdk5r1, Dgkk, Map3k5, Trp53rkb, Map3k13, Ntrk1, Limk2, Tgfbr3, Cdk13, Csnk1a1, Baz1b, Mapkapk2, Nek9,
Taf1, Haspin, Phkg1, Prkg2, Ccne1, Rictor, Tex14, Sbk2, Melk, Mark2, Dtymk, Camk4, Clk4, Syk, Gsk3b, Map3k20, Csnk1g2, Idnk, Pkn2, Stk32c, Araf, Mapk10, Tssk6, Cdk2, Ccnd1,
Ckmt2, Ankk1, Grk3, Pip4k2a, Rps6ka3, Ksr2, Pip4k2c, Mylk4, Map4k2, Ccl8, Ckm, Pik3c2g, Smok3c, Pomk, Plk2, Dck, Galk2, Cit, Stk38l, Ccl12, Map2k1, Pdxk, Pak1, Gck, Cerk,
Sgk2, Trim24, Gsk3a, Mapk13, Taok2, Acvr1c, Strada, Pak2, Cdk14, Pip5kl1, Pdk2, Cad, Smok3b, Mup5, Pdpk1, Stk17b, Wnk1, Peak1, Cdc42bpb, Nek8, Pbk, Pck1, Mylk2, Lmtk2, Hipk3,
Pik3c2a, Tnk1, Dgka, Cdk20, Pmvk, Pank3, Aurkb, Csnk1g1, Ak2, Sphk2, Xylb, Pkdcc, Oxsr1, Itpk1, Kdr, Csnk1e, Alk, N4bp2, Nek3, Lats1, Ephb4, Galk1, Nek5, Cdk1, Itpkb,
Prkd3, Tgfbr2, Brd2, Efemp1, Dcakd, Gm5157, Pdgfrb, Prkcb, Lck, Smok2b, Mapk4, Nek2, Pik3cb, Abl1, Fgfr4, Mup11, Camk2b, Srpk1, Mylk3, Taok3, Cdk15, Pik3c3, Trpm6, Dmpk, Pi4kb,
Kalrn, Ip6k2, Jak2, Csnk1g3, Map2k3, Pik3r1, Lats2, Sik2, Fer, Mst1, Glyctk, Txk, Ddr2, Dapk3, Agk, Gucy2d, Pkm, Dyrk1a, Nadk2, Lrrk2, Mapk3, Cdk12, Ak9, Limk1, Mvk,
Nrk, Prkch, Ly6g6e, Sgk3, Camk2a, Acad10, Map3k15, Pi4k2a, Smg1, Gk, Mup1, Uckl1, Erbb3, Prkag2, Dyrk4, Mast1, Bcr, Prkg1, Map3k10, Pals1, Nme6, Map2k6, Camkk2, Cdkl2, Map3k9,
Ilk, Coq8a, Pdik1l, Eef2k, Dclk3, Pink1, Gak, Cerkl, Map2k2, Raf1, Stkld1, Map3k21, Map3k1, Cdk4, Smok2a, Met, Mapk11, Myo3b, Hkdc1, Aurka, Tlk2, Ntrk3, Stk26, Tlk1, Src,
Tnk2, Kit, Vrk1, Ccl3, Tnik, Nme1, Pfkfb2, Chkb, 1810024B03Rik, Mapk15, Prkag1, Abl2, Rbks, Ak1, Erbb4, Stt3a, Nme9, Map3k8, Mmd, Pdk1, Ror2, Nrbp1, Fn3krp, Ern1, Mmd2,
Cdk10, Ccnh, Cdk19, Vrk3, Csk, Nek4, Ephb1, Dgkb, Pals2, Rock1, Ephb3, Cdkl1, Matk, Dgkd, Map3k14, Tbk1, Acad11, Acvr2b, Ippk, Tk2, Taok1, Prkci, Tgfbr3l, Srpk2, Cdk5,
Akt2, Plk1, Pkmyt1, Braf, Dgke, Camk1g, Map3k2, Chek2, Papss1, Pkn3, Aurkc, Fam20c, Stk25, Cert1, Sgk1, Blvra, Ak5, Axl, Uprt, Cdc42bpa, Pfkm, Pak6, Pip5k1c, Stk4, Irak2,
Hk3, Irak3, Etnk1, Dgkh, Camk2d, Pnkp, Mark1, Epha4, Eif2ak4, Prkab1, Eif2ak2, Tnni3k, Hipk1, Musk, Cdk17, Rassf2, Tk1, Prpf4b, Mapk8, Pak4, Uhmk1, Cmpk1, Mup2, Ulk2, Nim1k,
Twf1, Mylk, Wee2, Irak1, Srms, Prkcd, Fes, Nme4, Speg, Ak7, Hunk, Bmpr1a, Prkx, Gm6882, Pgk2, Smok3a, Aak1, Grk2, Stk38, Ripk4, Stk39, Ikbke, Coasy, Ttbk1, Hipk4,
Nek11, Hjv, Dstyk, Bub1, Mapkapk5, Map2k5, Tie1, Pfkfb1, Pfkfb3, Tgfbr1, Pfkl, Mtor, Pstk, Blk, Map3k12, Pkn1, Npr2
